# regulation of cell morphogenesis (GO:0022604)

Organism: Homo sapiens
Source: miEAA, GO Annotations indirect mature

microRNAs (660):
hsa-miR-548e-5p, hsa-miR-3144-5p, hsa-miR-15a-5p, hsa-miR-3118, hsa-miR-19a-3p, hsa-miR-8063, hsa-miR-1324, hsa-miR-548ae-3p, hsa-miR-1587, hsa-miR-548bb-5p, hsa-miR-3609, hsa-miR-6751-3p, hsa-miR-6778-3p, hsa-miR-297, hsa-miR-4739, hsa-miR-6760-5p, hsa-miR-1193, hsa-miR-335-5p, hsa-miR-3942-3p, hsa-miR-6854-5p, hsa-miR-877-5p, hsa-miR-492, hsa-miR-8485, hsa-miR-4450, hsa-miR-10a-3p,
hsa-miR-3616-5p, hsa-miR-615-3p, hsa-miR-105-5p, hsa-miR-4720-5p, hsa-miR-4704-5p, hsa-miR-3916, hsa-miR-7151-5p, hsa-miR-1470, hsa-miR-6861-3p, hsa-miR-34c-5p, hsa-miR-185-5p, hsa-miR-5580-3p, hsa-miR-3942-5p, hsa-miR-6887-3p, hsa-miR-6859-5p, hsa-miR-4490, hsa-miR-4747-5p, hsa-miR-4751, hsa-miR-3125, hsa-miR-4478, hsa-miR-328-5p, hsa-miR-134-5p, hsa-miR-8084, hsa-miR-4469, hsa-miR-7111-3p,
hsa-miR-150-5p, hsa-miR-375-3p, hsa-miR-30a-5p, hsa-miR-5787, hsa-miR-30e-3p, hsa-miR-661, hsa-miR-3177-3p, hsa-miR-362-5p, hsa-miR-6783-5p, hsa-miR-6838-5p, hsa-miR-4501, hsa-miR-138-5p, hsa-miR-3151-5p, hsa-miR-6875-3p, hsa-miR-4514, hsa-miR-544b, hsa-miR-21-5p, hsa-let-7a-5p, hsa-miR-6843-3p, hsa-miR-32-3p, hsa-miR-5009-5p, hsa-miR-128-3p, hsa-miR-23b-5p, hsa-miR-596, hsa-miR-6868-5p,
hsa-miR-507, hsa-miR-4802-5p, hsa-miR-2681-5p, hsa-miR-548ad-5p, hsa-miR-4691-3p, hsa-miR-211-5p, hsa-miR-29b-3p, hsa-miR-3187-3p, hsa-miR-744-5p, hsa-miR-211-3p, hsa-miR-3926, hsa-miR-5590-3p, hsa-miR-92a-2-5p, hsa-miR-124-3p, hsa-miR-4707-5p, hsa-miR-3160-5p, hsa-miR-29a-5p, hsa-miR-331-3p, hsa-miR-335-3p, hsa-miR-631, hsa-miR-3192-5p, hsa-miR-7159-3p, hsa-miR-3938, hsa-miR-6845-3p, hsa-miR-875-5p,
hsa-miR-5693, hsa-miR-449c-5p, hsa-miR-8054, hsa-miR-4537, hsa-miR-433-5p, hsa-miR-4505, hsa-miR-8074, hsa-miR-20a-5p, hsa-miR-4468, hsa-miR-6740-5p, hsa-miR-136-3p, hsa-miR-7108-5p, hsa-miR-522-3p, hsa-miR-8085, hsa-miR-6847-5p, hsa-miR-6857-5p, hsa-miR-4639-3p, hsa-miR-190a-3p, hsa-miR-218-5p, hsa-miR-3065-5p, hsa-miR-4695-3p, hsa-miR-3914, hsa-miR-1306-5p, hsa-miR-6883-3p, hsa-miR-134-3p,
hsa-miR-23a-5p, hsa-miR-576-5p, hsa-miR-4692, hsa-miR-6746-5p, hsa-miR-4799-5p, hsa-miR-548aq-5p, hsa-miR-3196, hsa-miR-4762-3p, hsa-miR-29a-3p, hsa-miR-4441, hsa-miR-3620-5p, hsa-miR-1266-5p, hsa-miR-33a-3p, hsa-miR-4713-5p, hsa-miR-30b-3p, hsa-miR-4797-5p, hsa-miR-451b, hsa-miR-6747-3p, hsa-miR-205-5p, hsa-miR-3618, hsa-miR-655-3p, hsa-miR-6511b-5p, hsa-miR-4698, hsa-miR-548o-5p, hsa-miR-6794-3p,
hsa-miR-320b, hsa-miR-2116-3p, hsa-miR-8072, hsa-miR-18a-5p, hsa-miR-367-3p, hsa-miR-1292-3p, hsa-miR-6720-5p, hsa-miR-6131, hsa-miR-454-5p, hsa-miR-1304-3p, hsa-miR-151a-5p, hsa-miR-760, hsa-miR-5584-5p, hsa-miR-4279, hsa-miR-6742-5p, hsa-miR-579-3p, hsa-miR-548f-3p, hsa-miR-101-3p, hsa-miR-8058, hsa-miR-6716-5p, hsa-miR-6715a-3p, hsa-miR-518a-5p, hsa-miR-4675, hsa-miR-4756-5p, hsa-miR-5006-3p,
hsa-miR-1296-3p, hsa-miR-4668-5p, hsa-miR-892a, hsa-miR-6783-3p, hsa-miR-4492, hsa-miR-5001-5p, hsa-miR-195-5p, hsa-miR-449b-5p, hsa-miR-612, hsa-miR-6808-5p, hsa-miR-15b-5p, hsa-miR-490-5p, hsa-let-7i-5p, hsa-miR-1269a, hsa-miR-1179, hsa-miR-7106-5p, hsa-miR-4796-3p, hsa-miR-4691-5p, hsa-miR-135b-5p, hsa-miR-939-3p, hsa-let-7e-5p, hsa-miR-4668-3p, hsa-miR-1343-3p, hsa-miR-4529-5p, hsa-miR-371b-5p,
hsa-miR-203a-3p, hsa-miR-4258, hsa-miR-4736, hsa-miR-7977, hsa-miR-4310, hsa-miR-5001-3p, hsa-miR-6885-5p, hsa-miR-130b-3p, hsa-miR-3183, hsa-miR-548g-3p, hsa-miR-6736-3p, hsa-miR-6856-5p, hsa-miR-107, hsa-miR-98-5p, hsa-miR-6754-5p, hsa-miR-4778-3p, hsa-miR-196a-3p, hsa-miR-4643, hsa-miR-3680-5p, hsa-miR-224-5p, hsa-miR-498-5p, hsa-miR-4467, hsa-miR-4328, hsa-miR-6792-3p, hsa-miR-1269b,
hsa-miR-4516, hsa-miR-1914-3p, hsa-miR-29c-3p, hsa-miR-548b-5p, hsa-miR-5583-5p, hsa-miR-1229-3p, hsa-miR-4795-5p, hsa-miR-2110, hsa-miR-2682-3p, hsa-miR-410-3p, hsa-miR-1915-5p, hsa-miR-877-3p, hsa-miR-548j-5p, hsa-miR-5582-3p, hsa-miR-6829-5p, hsa-miR-5196-5p, hsa-miR-4423-3p, hsa-miR-4684-5p, hsa-miR-373-5p, hsa-miR-6860, hsa-miR-3692-3p, hsa-miR-5194, hsa-miR-889-3p, hsa-miR-548j-3p, hsa-miR-6755-3p,
hsa-miR-34a-5p, hsa-miR-10a-5p, hsa-miR-1285-3p, hsa-miR-5588-5p, hsa-miR-1-3p, hsa-miR-365b-5p, hsa-miR-4762-5p, hsa-miR-3133, hsa-miR-4535, hsa-miR-569, hsa-miR-155-5p, hsa-miR-378g, hsa-miR-6499-3p, hsa-miR-6810-5p, hsa-miR-6753-5p, hsa-miR-8082, hsa-miR-3129-3p, hsa-miR-559, hsa-miR-6859-3p, hsa-miR-30d-5p, hsa-miR-6779-5p, hsa-miR-1301-3p, hsa-miR-148b-3p, hsa-miR-548f-5p, hsa-miR-6862-5p,
hsa-miR-4697-3p, hsa-miR-6805-5p, hsa-miR-323a-3p, hsa-miR-944, hsa-miR-4327, hsa-miR-4693-3p, hsa-miR-4696, hsa-miR-6501-3p, hsa-miR-6124, hsa-miR-548ah-3p, hsa-miR-7151-3p, hsa-miR-4271, hsa-miR-3945, hsa-miR-548am-3p, hsa-miR-7851-3p, hsa-miR-5703, hsa-miR-223-3p, hsa-miR-6790-3p, hsa-miR-6077, hsa-miR-4649-3p, hsa-miR-6081, hsa-miR-330-3p, hsa-miR-4766-3p, hsa-miR-4466, hsa-miR-548am-5p,
hsa-miR-6797-5p, hsa-miR-6742-3p, hsa-miR-6768-5p, hsa-miR-143-5p, hsa-miR-6780a-5p, hsa-miR-423-3p, hsa-miR-30a-3p, hsa-miR-4644, hsa-miR-574-5p, hsa-miR-7157-5p, hsa-miR-30b-5p, hsa-miR-1283, hsa-miR-1273h-5p, hsa-miR-4710, hsa-miR-4729, hsa-miR-1827, hsa-miR-30c-5p, hsa-miR-25-3p, hsa-miR-616-5p, hsa-miR-551b-5p, hsa-miR-5008-5p, hsa-miR-6799-5p, hsa-miR-548ak, hsa-miR-6074, hsa-miR-4797-3p,
hsa-miR-4437, hsa-miR-135a-5p, hsa-miR-1207-5p, hsa-miR-7515, hsa-miR-601, hsa-miR-675-3p, hsa-miR-887-5p, hsa-miR-652-3p, hsa-miR-3180-3p, hsa-miR-4520-2-3p, hsa-miR-486-3p, hsa-miR-3157-5p, hsa-miR-5688, hsa-miR-548ah-5p, hsa-miR-933, hsa-miR-548h-5p, hsa-miR-7704, hsa-miR-4424, hsa-miR-6867-5p, hsa-miR-4728-5p, hsa-miR-548k, hsa-miR-7150, hsa-miR-548y, hsa-miR-548ae-5p, hsa-miR-6807-5p,
hsa-miR-6876-5p, hsa-miR-548ab, hsa-miR-6832-3p, hsa-miR-32-5p, hsa-miR-424-5p, hsa-miR-103a-3p, hsa-miR-4434, hsa-miR-5696, hsa-miR-3689c, hsa-miR-497-5p, hsa-miR-4717-5p, hsa-miR-583, hsa-miR-664a-3p, hsa-miR-202-3p, hsa-miR-4481, hsa-miR-3689a-3p, hsa-miR-106a-5p, hsa-miR-548au-3p, hsa-miR-378a-5p, hsa-miR-1305, hsa-miR-6785-5p, hsa-miR-6816-5p, hsa-miR-526b-5p, hsa-miR-6789-3p, hsa-miR-4776-5p,
hsa-miR-6883-5p, hsa-miR-3908, hsa-miR-92a-3p, hsa-miR-6811-5p, hsa-miR-4307, hsa-miR-6852-5p, hsa-miR-4775, hsa-miR-455-5p, hsa-miR-449a, hsa-miR-200b-3p, hsa-miR-532-3p, hsa-miR-5571-3p, hsa-miR-4495, hsa-miR-6738-5p, hsa-miR-548a-5p, hsa-miR-3928-3p, hsa-miR-4723-3p, hsa-miR-4652-5p, hsa-miR-7706, hsa-miR-660-3p, hsa-miR-19b-3p, hsa-miR-5189-5p, hsa-miR-6729-5p, hsa-miR-374c-5p, hsa-miR-16-5p,
hsa-miR-100-5p, hsa-miR-2467-3p, hsa-miR-3202, hsa-miR-6762-5p, hsa-miR-3179, hsa-miR-4763-3p, hsa-miR-3166, hsa-miR-8062, hsa-miR-9500, hsa-miR-3141, hsa-miR-2681-3p, hsa-miR-183-5p, hsa-miR-513a-3p, hsa-miR-1323, hsa-miR-6511a-5p, hsa-miR-17-5p, hsa-miR-137-3p, hsa-miR-548w, hsa-miR-6512-3p, hsa-miR-6507-5p, hsa-miR-425-5p, hsa-miR-4482-3p, hsa-miR-193b-3p, hsa-miR-495-3p, hsa-miR-548a-3p,
hsa-miR-324-5p, hsa-miR-7855-5p, hsa-miR-548ad-3p, hsa-miR-4703-5p, hsa-miR-4454, hsa-miR-149-3p, hsa-miR-6089, hsa-miR-6838-3p, hsa-miR-3960, hsa-miR-3187-5p, hsa-miR-224-3p, hsa-miR-6821-3p, hsa-miR-92b-3p, hsa-miR-545-3p, hsa-miR-3149, hsa-miR-6758-5p, hsa-miR-4673, hsa-miR-3130-5p, hsa-miR-513c-3p, hsa-miR-3148, hsa-miR-573, hsa-miR-4649-5p, hsa-miR-548au-5p, hsa-miR-548o-3p, hsa-miR-4743-5p,
hsa-miR-2053, hsa-miR-3199, hsa-miR-2682-5p, hsa-miR-3121-3p, hsa-miR-770-5p, hsa-miR-7106-3p, hsa-miR-548as-5p, hsa-let-7g-5p, hsa-miR-548ap-5p, hsa-miR-519d-3p, hsa-miR-3164, hsa-miR-30c-1-3p, hsa-let-7c-5p, hsa-miR-6731-5p, hsa-miR-4438, hsa-miR-548ar-3p, hsa-miR-1199-5p, hsa-miR-548g-5p, hsa-miR-3934-5p, hsa-miR-455-3p, hsa-miR-3180, hsa-miR-496, hsa-miR-509-3p, hsa-miR-96-3p, hsa-miR-4529-3p,
hsa-miR-6846-3p, hsa-miR-4534, hsa-miR-4783-5p, hsa-miR-527, hsa-miR-766-3p, hsa-miR-93-5p, hsa-miR-4524b-3p, hsa-miR-1976, hsa-miR-6769b-3p, hsa-miR-6504-3p, hsa-miR-548av-5p, hsa-miR-548c-3p, hsa-miR-4325, hsa-miR-3680-3p, hsa-miR-3191-3p, hsa-miR-4745-3p, hsa-miR-4432, hsa-miR-139-5p, hsa-miR-6787-3p, hsa-miR-6083, hsa-miR-6516-5p, hsa-miR-526b-3p, hsa-miR-4476, hsa-miR-664b-3p, hsa-miR-4705,
hsa-miR-582-5p, hsa-miR-557, hsa-miR-4725-3p, hsa-miR-20b-5p, hsa-miR-129-5p, hsa-miR-6749-3p, hsa-miR-1277-5p, hsa-miR-1321, hsa-miR-7703, hsa-miR-6515-5p, hsa-miR-1295b-5p, hsa-miR-935, hsa-miR-490-3p, hsa-miR-6829-3p, hsa-miR-6729-3p, hsa-miR-16-1-3p, hsa-miR-2392, hsa-miR-4482-5p, hsa-miR-675-5p, hsa-miR-484, hsa-miR-30c-2-3p, hsa-miR-767-5p, hsa-miR-7114-5p, hsa-miR-5011-5p, hsa-miR-5089-3p,
hsa-miR-646, hsa-miR-4498, hsa-miR-6848-3p, hsa-miR-409-3p, hsa-let-7b-5p, hsa-miR-5003-3p, hsa-miR-4303, hsa-miR-450b-5p, hsa-miR-6836-3p, hsa-miR-548x-5p, hsa-miR-759, hsa-miR-548x-3p, hsa-miR-3661, hsa-miR-383-3p, hsa-let-7d-5p, hsa-miR-4263, hsa-miR-615-5p, hsa-miR-4264, hsa-miR-1200, hsa-miR-365a-5p, hsa-miR-204-5p, hsa-miR-7-5p, hsa-miR-548ar-5p, hsa-miR-663b, hsa-miR-3144-3p,
hsa-miR-1538, hsa-let-7f-5p, hsa-miR-432-5p, hsa-miR-483-5p, hsa-miR-659-5p, hsa-miR-3195, hsa-miR-4257, hsa-miR-1237-3p, hsa-miR-889-5p, hsa-miR-34b-5p, hsa-miR-6893-5p, hsa-miR-3124-3p, hsa-miR-1322, hsa-miR-3606-3p, hsa-miR-548c-5p, hsa-miR-8052, hsa-miR-106b-5p, hsa-miR-4741, hsa-miR-7850-5p, hsa-miR-548aj-5p, hsa-miR-3689b-3p, hsa-miR-1910-3p, hsa-miR-2467-5p, hsa-miR-142-5p, hsa-miR-4799-3p,
hsa-miR-4798-3p, hsa-miR-3158-5p, hsa-miR-133a-5p, hsa-miR-548i, hsa-miR-4485-5p, hsa-miR-6791-3p, hsa-miR-508-5p, hsa-miR-6868-3p, hsa-miR-642b-5p, hsa-miR-4456, hsa-miR-186-5p, hsa-miR-4458, hsa-miR-4536-5p, hsa-miR-373-3p, hsa-miR-3677-5p, hsa-miR-25-5p, hsa-miR-4518, hsa-miR-1248, hsa-miR-3128, hsa-miR-591, hsa-miR-6780b-5p, hsa-miR-548s, hsa-miR-890, hsa-miR-4728-3p, hsa-miR-4755-5p,
hsa-miR-548aw, hsa-miR-548l, hsa-miR-6715b-3p, hsa-miR-4694-3p, hsa-miR-3929, hsa-miR-548d-5p, hsa-miR-4317, hsa-miR-1911-3p, hsa-miR-5694, hsa-miR-30d-3p, hsa-miR-3976, hsa-miR-548aj-3p, hsa-miR-7853-5p, hsa-miR-940, hsa-miR-501-5p, hsa-miR-4306, hsa-miR-1468-3p, hsa-miR-548az-3p, hsa-miR-4272, hsa-miR-4487, hsa-miR-500b-5p, hsa-miR-4275, hsa-miR-4772-3p, hsa-miR-1912-3p, hsa-miR-766-5p,
hsa-miR-3924, hsa-miR-3163, hsa-miR-4284, hsa-miR-491-5p, hsa-miR-6820-3p, hsa-miR-4656, hsa-miR-30e-5p, hsa-miR-4745-5p, hsa-miR-4299, hsa-miR-4500, hsa-miR-762, hsa-miR-4707-3p, hsa-miR-363-3p, hsa-miR-5591-3p, hsa-miR-8064, hsa-miR-6788-5p, hsa-miR-548ay-5p, hsa-miR-192-5p, hsa-miR-623, hsa-miR-6890-3p, hsa-miR-4316, hsa-miR-4324, hsa-miR-4253, hsa-miR-548aq-3p, hsa-miR-432-3p,
hsa-miR-4645-5p, hsa-miR-1249-5p, hsa-miR-873-5p, hsa-miR-324-3p, hsa-miR-548e-3p, hsa-miR-6845-5p, hsa-miR-6781-3p, hsa-miR-4270, hsa-miR-6849-3p, hsa-miR-147b-3p
